Organism: Caenorhabditis elegans
Source: WormEnrichr library GO Biological Process AutoRIF Predicted zscore
Set type: genes predicted for the term from their co-expression with genes already linked to it

Genes (200):
marc-3, gyg-2, F14D7.2, aap-1, bath-42, supr-1, trcs-1, dnj-5, oops-1, pgap-1, deps-1, zyg-11, F48A11.4, C04B4.2, mes-4, F31F6.2, tcab-1, puf-6, ari-1.4, H04D03.2, ptr-2, ergo-1, cyb-2.1, gpd-1, R04D3.3,
npp-10, daf-18, pph-4.2, rcor-1, puf-7, wdr-20, gls-1, ent-5, pqn-59, memi-3, pup-2, mex-5, tdpt-1, ing-3, sup-17, F02E8.4, scc-1, T11G6.5, F18A1.7, ima-2, picc-1, cyk-4, mig-5, fsn-1, W06B4.1,
rad-54.L, ZC53.1, W03C9.2, ima-1, T22D1.5, brf-1, ifet-1, ztf-8, meg-4, ztf-1, tag-266, icp-1, mex-1, trcs-2, tbc-20, F26G5.1, cpg-1, bath-30, apx-1, kin-4, isw-1, zen-4, cpb-3, tbc-2, sqv-5,
num-1, nmat-2, pig-1, wdr-5.3, nos-1, oma-2, T24D1.2, snpc-1.2, usp-46, Y43E12A.3, mex-6, F07H5.10, dsb-2, cyb-2.2, hsr-9, gld-3, rga-3, lex-1, C32D5.10, skr-17, spn-4, egg-3, mre-11, wee-1.3, lotr-1,
pie-1, mina-1, orc-4, pos-1, sur-2, C27C12.3, lin-54, lat-1, zwl-1, prom-1, C49F5.6, cpna-3, ced-2, memi-1, K09E3.7, T12G3.6, K12D12.5, F56C9.3, ani-1, ced-3, wago-1, drsh-1, meg-3, R05H10.3, gon-4,
F55A12.5, air-1, hop-1, hpo-40, C50E3.5, nemp-1, plk-1, zif-1, rde-3, samp-1, pak-2, meg-1, fem-3, mip-2, srgp-1, mes-1, psf-3, F31B9.3, rmh-1, tbx-36, xpo-1, unc-71, abi-1, larp-5, nasp-2,
memi-2, era-1, W05F2.3, C08F8.3, meg-2, C27D9.1, C16C8.12, orc-1, F46B6.5, F26A1.1, C50F2.2, gras-1, T13F2.6, aka-1, cdc-25.1, ZK616.5, act-2, puf-5, inx-22, puf-11, hxk-1, atx-3, rif-1.1, F23D12.2, mbtr-1,
dscc-1, jmjd-2, T09B9.1, F19B10.5, sun-1, gla-3, rad-51, nyn-2, swah-1, F14H3.5, F41G3.6, noca-1, glp-1, C50B6.3, sumv-1, gon-14, H31G24.3, tbp-1, ect-2, fbxa-170, Y50D4C.6, gex-5, dvc-1, lag-1, usip-1

Set: regulation of fertilization (GO:0080154)
